Organism: Schizosaccharomyces pombe
Source: PomBase single-locus phenotype annotations

Genes whose perturbation gives this phenotype (1):
- upf1 (ATP-dependent RNA helicase Upf1): upf1delta (deletion, gel electrophoresis) PMID:16914721

Phenotype: increased RNA catabolic process during cellular response to hydrogen peroxide
A cellular process phenotype observed in the vegetative growth phase of the life cycle in which the occurrence of an RNA catabolic process is increased during a cellular response to hydrogen peroxide.
Identifier: FYPO:0003945
Synonyms: increased RNA breakdown during cellular response to hydrogen peroxide during vegetative growth; increased RNA catabolism during cellular response to hydrogen peroxide; increased RNA degradation during cellular response to hydrogen peroxide
Parent terms: is a increased RNA catabolic process during vegetative growth
